identical protein binding
Aspergillus nidulans FGSC A4, Gene Ontology annotations

Binding to an identical protein or proteins.

Identifier: GO:0042802
Synonyms: isoform-specific homophilic binding
Parent terms: is a protein binding
Child terms with annotated genes: protein homodimerization activity (4)
Aspect: molecular function
Evidence codes: IBA biological aspect of ancestor; IEA electronic annotation; IPI physical interaction

Genes annotated directly (3):
- ANIA_00490 (putative CTP synthase): enables, IBA
- ANIA_01418 (putative glucosamine-6-phosphate deaminase): enables, IBA
- vosA (protein vosA): enables, IPI with vosA PMID:24391470

Genes annotated directly: enables, IEA (31):
- ANIA_03459 (metallodipeptidase)
- ANIA_02759 (18S rRNA pseudouridine methyltransferase)
- ANIA_01462 (cytoskeletal protein-binding protein SLA1)
- snf4 (AMP-activated serine/threonine-protein kinase regulatory subunit SNF4)
- capA (adenylate cyclase-binding protein)
- ANIA_01237 (recombinase RAD51)
- ANIA_06920 (ESCRT-III subunit protein VPS24)
- erg6 (sterol 24-C-methyltransferase)
- ANIA_01282 (putative Hsc70 cochaperone (SGT))
- ANIA_00804 (tRNA guanylyltransferase)
- vac8 (protein anchor VAC8)
- ANIA_10551 (Elongator subunit IKI3)
- ANIA_03061 (AAA family ATPase VPS4)
- acnA
- get3
- dbp4 (RNA-dependent ATPase HCA4)
- ANIA_06085 (putative ATP-dependent RNA helicase (Hrh1))
- sconB
- has1 (ATP-dependent RNA helicase HAS1)
- hdaA (histone deacetylase HDA1)
- ANIA_08874 (dynamin-related GTPase DNM1)
- ANIA_02973 (DEAD/DEAH box helicase)
- rpt3 (proteasome regulatory particle base subunit rpt3)
- nap1 (histone chaperone NAP1)
- ANIA_08232 (TATA-binding protein-associated factor TAF6)
- ANIA_02080 (translation termination factor GTPase eRF3)
- ANIA_05529 (serine/threonine protein kinase CBK1)
- ANIA_03450 (serine/threonine protein kinase CDC7)
- tim50
- htz1 (histone H2AZ)
- snf7

Further genes annotated to more specific terms (3):
- ANIA_00153 (putative MYB DNA binding protein (Tbf1))
- ANIA_05451 (ubiquitin domain-containing protein DSK2)
- grpE (mitochondrial nucleotide exchange factor MGE1)
